psoriatic arthritis
Homo sapiens, DISEASES (Jensen lab), experiments channel; confidence from 1 to 5

An arthritis that is characterized by joint inflammation that usually occurs in combination with psoriasis.

Identifier: DOID:9008
Synonyms: arthritic psoriasis; arthritis psoriatica; arthropathic psoriasis; Psoriasis Arthropathica; psoriatic arthropathy
Parent terms: is a autoimmune disease of skin and connective tissue; is a spondyloarthropathy; is a primary immunodeficiency disease; is a arthritis; is a psoriasis

Genes annotated directly: confidence 2, TIGA (55):
- ANKRD52 (ankyrin repeat domain 52)
- ANXA6 (annexin A6)
- APOF (apolipoprotein F)
- C1orf141 (chromosome 1 open reading frame 141)
- CCDC69 (coiled-coil domain containing 69)
- CCNI2 (cyclin I family member 2)
- CDC37 (cell division cycle 37, HSP90 cochaperone)
- CLEC5A (C-type lectin domain containing 5A)
- CNPY2 (canopy FGF signaling regulator 2)
- CNTNAP2 (contactin associated protein 2)
- COQ10A (coenzyme Q10A)
- CS (citrate synthase)
- EEPD1 (endonuclease/exonuclease/phosphatase family domain containing 1)
- FDX2 (ferredoxin 2)
- FYN (FYN proto-oncogene, Src family tyrosine kinase)
- GPX3 (glutathione peroxidase 3)
- HLA-B (major histocompatibility complex, class I, B)
- HLA-C (major histocompatibility complex, class I, C)
- ICAM1 (intercellular adhesion molecule 1)
- ICAM3 (intercellular adhesion molecule 3)
- ICAM4 (intercellular adhesion molecule 4 (Landsteiner-Wiener blood group))
- ICAM5 (intercellular adhesion molecule 5)
- IL12B (interleukin 12B)
- IL13 (interleukin 13)
- IL23A (interleukin 23 subunit alpha)
- IL23R (interleukin 23 receptor)
- IL4 (interleukin 4)
- IRF1 (interferon regulatory factor 1)
- KIF3A (kinesin family member 3A)
- LYRM9 (LYR motif containing 9)
- MATCAP2 (microtubule associated tyrosine carboxypeptidase 2)
- MGAM (maltase-glucoamylase)
- MIP (major intrinsic protein of lens fiber)
- MRPL4 (mitochondrial ribosomal protein L4)
- NOS2 (nitric oxide synthase 2)
- OR9A4 (olfactory receptor family 9 subfamily A member 4)
- P4HA2 (prolyl 4-hydroxylase subunit alpha 2)
- PAN2 (poly(A) specific ribonuclease subunit PAN2)
- PDE4A (phosphodiesterase 4A)
- POU5F1 (POU class 5 homeobox 1)
- RAD50 (RAD50 double strand break repair protein)
- RAVER1 (ribonucleoprotein, PTB binding 1)
- REV3L (REV3 like, DNA directed polymerase zeta catalytic subunit)
- SEPTIN8 (septin 8)
- SLC22A4 (solute carrier family 22 member 4)
- SLC22A5 (solute carrier family 22 member 5)
- SLC35D1 (solute carrier family 35 member D1)
- STAT2 (signal transducer and activator of transcription 2)
- TAS2R38 (taste 2 receptor member 38)
- TIMELESS (timeless circadian regulator)
- TNIP1 (TNFAIP3 interacting protein 1)
- TRAF3IP2 (TRAF3 interacting protein 2)
- TYK2 (tyrosine kinase 2)
- UBLCP1 (ubiquitin like domain containing CTD phosphatase 1)
- ZGLP1 (zinc finger GATA like protein 1)

Genes annotated directly: confidence 1, TIGA (78):
ACTR3B, AGER, AGPAT1, ATF6B, B3GNT2, BRAT1, C4A, C4B, C6orf136, CCDC116, CCDC71L, CHST12, CLIC4, CYP21A2, DHX16, EGFL8, FAP, FKBPL, FLOT1, GABBR1, GCA, GLI3, GPSM3, GRID2IP, GRIFIN,
HLA-DOB, HLA-DQA1, HLA-DQA2, HLA-DQB2, HLA-DRB1, HLA-F, HLA-G, IER3, IFIH1, INTS15, IQCE, IQUB, LFNG, MDC1, MOG, NOTCH4, NRM, PBX2, PCLO, PEX13, PPIL2, PPP1R18, PPT2, PRRT1, PSMB8,
PSMB9, PUS10, RAMP3, REL, RIMBP3C, RNF5, RUNX3, SDF2L1, SDK1, SLC60A2, SNX13, TAP1, TAP2, TNFAIP3, TNXB, TTYH3, TUBB, UBE2L3, XRCC2, YDJC, YPEL1, ZDHHC4, ZFP57, ZNF107, ZNF12,
ZNF316, ZNF680, ZNF853
